Organism: Rattus norvegicus
Source: Wikipathways, Enrichment Map gene sets

Genes (4):
- Cyp1a1 (cytochrome P450, family 1, subfamily a, polypeptide 1)
- Msra (methionine sulfoxide reductase A)
- Msrb2 (methionine sulfoxide reductase B2)
- Msrb3 (methionine sulfoxide reductase B3)

Pathway: Sulindac metabolic pathway
Identifier: WP2541
